Gene set: SLC6A8
Species: Homo sapiens
Database: Harmonizome dataset Pathway Commons Protein-Protein Interactions
Description: solute carrier family 6 (neurotransmitter transporter), member 8. The protein encoded by this gene is a plasma membrane protein whose function is to transport creatine into and out of cells. Defects in this gene can result in X-linked creatine deficiency syndrome. Multiple transcript variants encoding different isoforms have been found for this gene. [provided by RefSeq, Dec 2008] (NCBI Entrez Gene Database, 6535)
Link: http://www.ncbi.nlm.nih.gov/gene/6535
Set type: interacting protein
Association: protein-protein associations from low-throughput or high-throughput protein-protein interaction data
Measurement: association by data aggregation

Genes (15):
GRIN2A AKAP9 CD59 UBC ACTN2 CAMK2B NEFL CAMK2A CAMK2G GRIN2D GRIN1 DLG4 CAMK2D GRIN2C GRIN2B
